# regulation of voltage-gated calcium channel activity

Organism: Bos taurus
Source: Gene Ontology annotations
Aspect: biological process
Evidence codes: ISS sequence or structural similarity

Any process that modulates the frequency, rate or extent of voltage-gated calcium channel activity.

Genes annotated directly (1):
- HPCA (hippocalcin): involved in, ISS

Further genes annotated to more specific terms (2):
CACNB3 STAC

Identifier: GO:1901385
Synonyms: regulation of depolarization-activated voltage gated calcium channel activity; regulation of depolarization-activated voltage-gated calcium channel; regulation of depolarization-activated voltage-gated calcium channel activity; regulation of voltage gated calcium channel activity; regulation of voltage-dependent calcium channel activity; regulation of voltage-gated calcium ion channel activity
Parent terms: is a regulation of transmembrane transporter activity
Child terms with annotated genes: positive regulation of voltage-gated calcium channel activity (2)
